negative regulation of anion channel activity
Arabidopsis thaliana, Gene Ontology annotations

Any process that stops, prevents, or reduces the frequency, rate, or extent of the anion channel activity.

Identifier: GO:0010360
Parent terms: is a negative regulation of ion transmembrane transporter activity; is a negative regulation of anion transmembrane transport
Aspect: biological process
Evidence codes: IDA direct assay

Genes annotated directly (1):
- PP2CA (protein phosphatase 2CA): involved in, IDA PMID:19955427
